# Triphalangeal Thumb

Organism: Rattus norvegicus
Source: Rat Genome Database disease ontology annotations
Evidence codes: ISO sequence orthology

Genes annotated directly (5):
- Chd7 (chromodomain helicase DNA binding protein 7): ISO from ClinVar PMID:25741868
- Fance (FA complementation group E): ISO from ClinVar PMID:25741868
- Lmbr1 (limb development membrane protein 1): ISO from ClinVar PMID:11090342
- Sall1 (spalt-like transcription factor 1): ISO from ClinVar PMID:10533063
- Tbc1d24 (TBC1 domain family, member 24): ISO from ClinVar PMID:23526554

Identifier: DOID:9001425
Parent terms: is a Congenital Hand Deformities
